hlh-26 (Helix-loop-helix protein 26) (part 2 of 3)
Caenorhabditis elegans, TF2DNA, genes with a predicted binding site upstream

Predicted targets, continued:
ttr-20 F25B5.6 srd-58 npr-20 inx-15 F22G12.4 Y17G7B.8 che-2 Y46B2A.3 F10G7.6 acl-11 atg-7 try-15 Y38F2AL.12 F01F1.15 ifo-1 Y48G1C.12 C06C6.7 srv-31 Y18H1A.4 mrpl-38 col-144 cwf-19L2 srh-76 aex-6
cct-2 abcx-1 K07B1.7 dph-7 K08D10.10 sli-1 glb-20 W04H10.6 poml-3 srh-30 pdcd-2 nmy-3 atm-1 dpy-5 F58E6.13 plx-2 nas-29 ubr-1 nspb-12 R11H6.4 inpp-1 srh-166 Y58A7A.5 prmn-1 unc-13
srsx-12 R05D3.5 str-244 clec-101 C04G6.2 F22E5.21 F19B6.3 srbc-12 srbc-50 mab-21 lgc-18 srf-5 Y48G1BL.6 nhr-272 F27D4.8 fbxc-28 gmn-1 R13A1.1 msp-79 AC8.3 K02E10.4 H10D18.5 T13C5.2 E04D5.4 wdr-46
Y75D11A.6 gale-1 btb-2 M106.3 cylc-1 F26A3.4 C32D5.8 C28H8.2 rpl-14 C15B12.8 srj-4 F09G8.7 F38A1.8 W04H10.1 C26B2.2 zmp-3 str-125 fbxa-148 Y71F9AL.7 math-10 ZC15.1 str-3 T28F4.6 nhr-201 acp-4
epc-1 F10E7.1 M04B2.4 ttbk-2.1 acdh-12 clec-243 C17G10.7 str-76 C49G7.7 crld-1 gipc-2 prp-8 BE10.5 igcm-3 rab-5 vps-11 F42G4.2 snf-8 Y59E9AR.2 C55C2.4 eol-1 B0334.10 F57C9.4 moag-4 sir-2.1
cpg-19 Y56A3A.6 R03G8.4 ZK1053.2 T27A8.5 nhr-103 linc-121 cyp-35A4 gck-2 hxk-1 T02E1.6 col-168 F41C3.1 ZK1010.2 C25G4.7 nhr-203 nspg-14 ZK546.7 T04A6.3 unc-103 fbxb-43 ced-13 mstr-2 AH9.4 cin-4
fars-1 fbxa-30 rnh-1.0 gcy-18 Y54G2A.36 tfg-1 ttr-57 K03B4.6 C13A2.2 fdgt-2 rpb-10 srh-111 ins-17 gcc-1 F46B6.5 R06B10.1 dpf-1 ZK616.61 ZK994.6 abf-2 B0207.7 lurp-3 C14A6.8 F33G12.6 nmat-1
mgl-1 erm-1 T08D2.5 srh-139 acs-2 ric-19 fbxa-13 mff-1 cyk-1 srg-40 C16C10.4 his-44 srab-10 C38C3.8 vacl-14 T07D3.2 Y9C2UA.1 his-70 Y50D4B.6 rps-9 srv-9 T18D3.1 aldo-2 srx-47 K07A1.1
dct-14 W04B5.3 gly-9 sra-7 fipr-21 dod-22 C47F8.7 zfyv-19 nspg-10 cpg-1 Y75B8A.18 lec-9 elt-6 dlc-3 R02D5.4 T16H12.9 exc-13 fbxa-61 B0244.6 dcar-1 clec-165 sdz-35 T04G9.7 T20D4.8 panl-3
srxa-8 enu-3.4 srh-105 nhr-89 M153.3 srd-72 oat-1 Y43D4A.1 ZK593.2 lig-4 gex-4 K07C5.13 pugs-4 K11G12.6 sre-47 F11A5.6 T28D9.4 cyp-14A4 spn-4 ZK262.20 srh-187 F54H5.3 unc-26 K06A5.2 fbxa-182
T13C5.10 F54C1.8 F13D12.8 C46C2.3 M03B6.1 F14B6.6 ugt-35 F49C12.7 lec-12 Y42H9AR.1 C25A1.15 dpy-22 K09B11.5 C52A10.3 pdi-3 zhit-2 nspa-6 M70.5 nhr-281 unc-2 F13H8.1 zipt-1 C34F11.2 K01A2.4 dct-1
T06C12.14 ZK418.6 grl-16 sygl-1 col-35 fbxa-157 ech-2 F07F6.8 Y45G12C.4 F54A3.2 immp-1 F23D12.10 pax-3 T24D5.5 wht-8 npp-1 srt-53 F59B2.12 F21F8.5 Y66A7A.4 repo-1 C45B11.6 twk-43 srh-211 srw-17
phat-2 gtf-2H4 algn-3 nhr-124 hsp-70 R08A2.1 C07H6.2 gls-1 Y41G9A.10 sri-51 unc-4 ddn-1 M176.11 F21C10.3 B0198.2 rga-3 oac-3 Y76B12C.3 F16G10.3 ttm-1 ugt-46 oac-27 cTel3X.1 nab-1 W04A8.2
lurp-4 twk-45 fbxb-7 F07G6.8 sulp-1 fkb-4 prk-2 D2096.13 sod-5 W02D7.9 C33C12.1 str-265 pept-2 dhs-7 F56C3.9 grl-26 B0563.9 H31B20.1 srxa-15 ipla-4 B0302.5 rbm-3.1 gldi-6 pnpt-1 F42A6.6
actl-1 pacs-1 T07C12.10 intk-1 sosi-1 W01G7.4 R03D7.15 ZK418.13 C13A10.1 ncr-1 erd-2.1 B0244.4 tdo-2 cfp-1 nhr-190 lias-1 ZK265.7 chil-1 crn-5 sodh-2 F26D10.13 C15F1.1 eel-1 C06B3.16 W03G1.5
asic-2 R07D5.2 zig-10 C50H11.17 F19B10.4 ttc-5 hip-1 clec-44 F36G9.3 str-87 tre-1 T08B6.9 mig-15 F36H12.9 Y47H9C.9 Y102A11A.2 K01D12.1 W03F8.4 F22D6.8 mans-4 W07A12.4 K09C6.6 srh-281 sdpn-1 E03H4.11
F10D11.3 cyp-13B2 drr-1 pals-24 R07H5.9 wshc-5 Y43F4B.10 fnci-1 T27A8.4 ZK177.2 Y73F8A.10 moc-1 F28H1.4 K08D8.9 clc-14 F10A3.12 ncbp-1 F20D6.10 sms-2 Y59E9AR.10 smi-1 cpt-4 F54C9.9 C13B4.1 Y116A8C.465
syx-7 nhr-266 C46E10.2 C39D10.5 K02E2.7 ZK1055.5 F08A8.5 fbxb-38 srx-80 arcp-1 F40G12.6 pnk-1 cuc-1 srz-19 grl-19 ZK418.11 M01H9.3 smk-1 F36A2.14 srh-257 nas-10 F29B9.7 rgs-9 ddb-1 scbp-2
C41D11.3 itr-1 agef-1 ceh-58 K09C4.1 cic-1 rop-1 clec-216 srz-72 C55C2.3 clec-223 K02H11.9 C05C9.3 F47B3.6 C24D10.6 mod-5 F07A11.4 C06A5.8 T05A7.7 kreg-1 perm-1 C47E8.9 gspd-1 F56F4.3 ima-3
Y45F10C.1 plk-3 twk-28 str-46 Y54E2A.7 C02F5.3 F08G2.7 K10F12.6 pisy-1 inx-8 egl-43 exos-4.1 wip-1 his-22 skpo-3 F10G2.7 fbxl-1 epg-8 lido-13 cya-1 F46G10.2 apx-1 D2062.13 fbxb-66 C33G3.4
try-16 C38C3.3 T05A8.1 oxa-1 Y18H1A.9 rbm-12 dhsl-4 ndrr-2 T22C1.1 pxn-2 D1054.8 Y67H2A.10 atg-4.1 C14A4.13 clec-7 R04F11.2 rab-10 B0454.8 ZC250.4 F41E7.9 lin-9 mfsd-6 F46B3.14 C25D7.5 clec-239
toh-1 Y39H10A.1 F41E6.8 lon-2 ubr-5 K09C6.8 F45C12.9 W02H5.8 mop-25.2 oac-38 F36H2.5 nas-23 tbx-43 bre-4 T05F1.8 coh-3 mrpl-24 R02D5.6 T22C8.3 Y73F4A.3 hpk-1 faah-6 gdi-1 dpy-31 nhr-282
mltn-5 atp-1 clh-1 F11E6.11 homt-1 cpna-2 mog-7 K01D12.15 tbb-6 W09B7.3 tasp-1 ZC581.9 C32H11.3 bli-6 ZK616.2 M01G4.1 F44E5.3 trm-2A cyb-2.2 flap-1 Y71F9AL.11 srz-102 srh-208 nhr-136 ncs-6
hmg-3 F46H6.5 Y110A2AL.2 B0495.9 F23F1.6 lips-5 nspa-7 Y39A3CL.4 ptr-12 F36D1.15 mdt-28 snx-6 pah-1 B0495.5 gcp-2.1 cif-1 asp-6 C08F11.7 C05D9.9 srsx-21 ppfr-1 icmt-1 asp-9 gpx-7 har-1
lips-9 T04A11.1 ZK666.14 F42G2.7 B0250.18 F46F5.1 apy-1 Y69A2AR.27 M163.8 unc-17 W08F4.3 Y105C5A.508 F40G12.7 gpn-1 F10G7.12 ptr-3 C05D12.5 F42A9.7 rps-3A B0280.17 ZK1058.3 grl-12 R04B5.11 aat-3 sre-27
clp-10 zig-9 cept-1 ZK994.1 F26D2.3 W03A5.1 thn-1 spe-58 mel-32 F59A1.16 T16G1.9 rps-17 eak-7 lgc-14 T25F10.1 sru-2 fbxa-201 ubh-1 kmo-2 srw-15 cra-1 F21C3.7 T20D4.17 ttr-55 lrpr-1
Y52E8A.2 Y59E9AR.9 btb-17 ZK1128.3 Y39B6A.1 oct-1 egg-1 F13H8.8 egl-6 ZC395.5 T04A11.4 prel-1 K08C7.6 dmsr-6 daf-4 F02H6.7 cup-2 lpr-2 mltn-3 irld-3 F18E9.3 pals-25 C29E4.10 oig-4 sri-19
rrf-2 F46F5.10 aakg-1 chil-6 F52G3.4 skr-20 ndk-1 hsp-12.1 F46G10.4 F12F6.17 phac-1 T28A11.20 F27D9.3 endu-1 B0034.4 ptr-14 F42A6.2 prk-1 nuaf-5 F54F12.2 fbxb-58 ttbk-8.2 best-17 his-32 Y6B3B.7
C24D10.4 tut-2 frpr-3 abu-4 nhr-166 F14D2.8 clec-88 viln-1 F43C11.11 B0379.7 C16C8.12 F02E9.5 Y26D4A.21 C25F6.8 T04F3.4 F53B1.3 F32D1.3 fbxa-149 gstk-2 ppm-1.A F35A5.2 C08B6.10 F22H10.5 srsx-17 srbc-71
Y116A8C.25 F40E10.5 str-131 F15E6.9 glna-1 clec-122 duo-3 fbxa-222 C37A5.11 fbxa-220 Y113G7A.16 T04F3.3 nadk-1 srz-9 cest-2.1 cgef-1 F17C11.4 ZK380.4 K08D8.5 cest-5.2 yif-1 F56D2.8 F11D11.4 fbxa-152 Y17G9B.11
hil-6 C36B7.1 cyp-37A1 srh-116 srd-9 eat-5 CC8.2 spl-1 mdmh-35 irld-14 trim-21 Y65A5A.1 Y75B7AR.1 C49A9.6 Y55F3BR.6 mab-10 zipt-16 B0205.1 C06A1.6 nas-21 Y55F3C.4 F19F10.8 srh-248 zip-12 nhr-144
F01E11.3 dnj-23 srz-61 K07F5.12 K03D3.2 cng-2 fax-1 trpl-2 F35A5.8 F53F8.5 T26C5.2 fut-1 sta-2 E04A4.3 Y113G7A.14 F54E2.5 nspb-11 F43H9.3 srx-36 gpa-11 ceh-85 T26H5.4 Y116A8C.24 hmg-1.2 unc-37
pals-9 F49B2.7 dgs-1 C54G4.2 dvc-1 cacn-1 B0041.5 F07B7.13 C51E3.9 otpl-5 C16D6.3 T10H9.1 Y59H11AM.4 ttr-23 Y105C5A.1269 afmd-2 msd-1 R01E6.7 F19G12.3 C45G9.10 F42G8.8 nol-9 Y82E9BL.6 pha-4 B0303.14
K12B6.6 uev-2 Y41D4B.24 R01H2.2 nceh-1 F56C9.10 cct-5 F53E10.6 B0238.15 Y105C5B.18 F11C7.2 F46B3.7 Y95B8A.4 K05C4.10 fbxa-153 C46F4.3 casc-3 mig-2 C16E9.1 T05E12.3 rbpl-1 spe-12 med-2 ebax-1 R09A8.5
ZC487.2 gtnt-41 ZK643.6 F14F9.5 pek-1 C11G10.2 tab-1 cfi-1 srd-49 num-1 tebp-1 edg-1 R10E4.6 ZK112.4 dpf-6 K03B4.2 F54D12.11 fbxa-72 tcc-1 C52B9.8 Y66D12A.8 irg-8 sqv-1 cmtr-1 col-55
Y73B3A.21 elo-4 srh-181 qns-1 R11A5.3 acs-17 srh-72 sld-2 irld-50 eif-2D arx-2 mocs-1 ZK1236.1 Y75B8A.19 adh-5 C25A8.5 T11F9.7 his-45 C08B11.9 nxf-2 spe-9 mff-2 K09E4.4 T24E12.12 Y47G6A.19
ifd-2 F07C4.10 spe-44 sma-5 pitr-2 odr-7 R09E10.13 smoc-1 K03D7.9 ccch-1 gakh-1 nhr-208 ccct-1 Y46G5A.29 C46A5.4 T26E3.6 erh-2 fkh-7 sec-3 ZK131.11 C52A11.5 Y51H7C.13 npp-20 F14H3.12 F56H9.6
Y51H7C.8 F49F1.12 cest-3 txt-11 F32B4.5 H09F14.1 B0554.7 F25A2.1 mdt-6 glr-1 Y41C4A.21 R02F2.8 Y47G7B.2 srg-7 K10H10.12 F02E9.7 ifas-1 pfn-3 R102.4 haao-1 sra-33 nlp-52 F27D4.4 hrde-2 ugt-54
arrd-19 F17C11.6 srg-33 K11C4.1 T09B9.1 ndx-8 C08E8.5 M04F3.5 F16B3.3 ZK643.7 R10E4.1 abch-1 tgt-2 Y57G7A.6 Y69A2AR.19 ZC196.8 Y54G2A.73 his-63 vps-32.2 tag-342 pgp-3 str-114 hgap-2 srab-14 F18E3.10
sra-35 H40L08.2 R10E12.2 F40H6.2 T24D5.2 end-1 mtp-18 mrpl-1 rap-1 F48G7.9 srj-22 nhr-250 srh-283 F19C7.2 clc-24 F43E2.6 C16C4.17 R04B5.7 F23A7.1 F09C12.8 sax-1 lido-14 C27F2.7 dna-2 R05A10.2
F39B2.5 fipr-11 ZK856.5 hex-3 K12C11.3 sri-47 F20A1.2 fbxb-87 C09D4.9 K12C11.7 C01G5.3 F09E10.7 F43G9.8 tmem-145 sup-10 W08F4.7 idpp-6 C07F11.2 egg-5 F19G12.11 srh-272 stip-1 W06G6.12 nssp-28 tbc-2
pals-16 col-169 F16G10.15 C04F12.6 fbxb-104 ttr-25 K10H10.7 lep-2 C08B6.14 cls-1 Y47G6A.7 trap-3 sknr-1 fbxb-81 K09B3.1 spig-11 Y32H12A.6 srh-83 kbp-2 clec-52 str-88 ran-1 math-7 srsx-35 F59B10.4
cla-1 lst-6 tsp-21 ttr-58 flp-9 ZK1248.17 tmem-107 dhs-17 F07B7.1 twk-13 flad-1 Y61A9LA.12 W07G4.8 F20H11.1 C50B8.5 ent-1 F21C3.6 B0336.12 sto-4 srab-1 best-20 C17H1.2 nkcc-1 C49D10.7 ins-33
Y53H1B.2 pas-6 F46C5.6 fbxb-39 nurf-1 gld-4 W04B5.1 F58G1.13 srh-129 acy-1 twk-10 T04B8.5 C15C7.6 pdzd-8 fipr-4 egl-8 glb-32 fbxb-107 nas-16 usp-33 F38E11.9 cdc-42 M176.5 ttbk-8.1 unc-34
tag-244 srh-122 CD4.11 ipla-6 eif-3.H nssp-70 C34E11.7 wdfy-3 R119.3 str-162 Y38H8A.4 hlh-13 msp-56 ced-10 chil-22 nog-1 C32E8.1 mob-3 pfk-1.1 ave-1 mut-7 Y50D7A.8 fbxb-51 ZK1321.1 Y48G10A.2
C09B8.4 rips-1 H06H21.8 ZK858.6 lurp-2 W09C3.3 acl-7 F48D6.4 F56C3.5 dlgr-1 Y48G1C.6 C08F1.8 Y39F10A.3 atln-1 T22C1.9 F14D2.7 cdc-37 T21H3.1 gldi-4 nrd-1 sru-19 nhr-285 srv-29 best-12 rpb-7
mlp-1 B0393.4 srbc-18 ZK688.5 F52A8.3 F36H12.10 smu-1 T10B5.2 rps-26 str-233 C18G1.9 ZK1010.5 R06B10.7 msp-63 crb-3 F59E11.2 F02D10.6 spp-13 B0393.7 glo-4 C34B4.2 cutl-16 pac-1 mod-1 str-7
Y53G8AL.4 ets-4 paxt-1 K08D8.3 nhr-86 Y34D9A.8 C30F12.4 nhr-99 tsct-1 C36C5.14 Y39B6A.32 erp-44.3 Y54F10AM.8 Y82E9BR.8 clc-33 srt-27 F58D5.6 Y116A8B.1 nspa-4 zhp-2 F59B1.10 C06C3.7 F36F2.2 ZC239.17 C54G4.4
ZK899.5 clec-98 rga-1 B0310.1 sri-42 asd-1 znf-474 str-25 lelo-2 K02F6.3 H12D21.10 haf-8 C30F12.2 srh-142 cyp-14A2 Y106G6G.1 Y71G12B.13 T13G4.7 srx-5 W06A7.4 tra-3 B0035.15 C31H5.5 ztf-18 T22B11.3
R144.11 K09E9.1 ZC317.7 tbx-37 R02F2.1 K06B4.4 C45B2.8 T05A8.8 dbd-3 ZK1037.6 ins-3 srx-62 tbg-1 lron-7 tyr-3 F59C6.3 R09F10.8 C50B6.7 pri-1 F45D3.4 str-63 helq-1 C54D2.6 C48B4.6 R12E2.7
D2092.10 pqm-1 ZK938.1 srh-219 lin-45 gipc-1 col-110 Y37E3.19 F57A8.6 nhr-155 end-3 fbxb-68 Y102A5C.27 del-5 lir-3 Y53F4B.43 bath-28 fut-6 ego-2 nmur-3 mppe-1 frpr-13 klo-1 T25B6.3 npp-5
F59F3.6 cyp-33C2 C53D6.8 srh-138 ZK899.1 lsy-27 ins-10 B0524.6 pigv-1 ntl-9 his-4 K10F12.7 F59A6.12 nlp-68 ZC404.1 unc-39 magu-3 B0563.8 brf-1 immp-2 Y45G12C.3 Y46H3C.7 ptb-1 ceh-41 lgc-38
W06H8.4 mml-1 C01B7.5 mltn-7 F14F3.4 eri-6 ZK1307.4 srw-145 W03D8.3 Y17G9B.8 sre-30 T10F2.5 K09H9.7 ZK899.6 fbxa-64 smcl-1 srd-50 aap-1 rmh-2 snap-1 col-58 srlf-19 str-161 C50F4.16 ppm-1.H
eelo-2 ipla-2 clec-150 wdfy-2 gpa-3 C38D9.8 srh-147 T06G6.4 Y54G2A.41 ufd-1 F48G7.8 T11F9.22 srh-293 Y27F2A.9 T22G5.3 plc-1 C31G12.1 T22D1.5 ces-1 F55D12.6 W10G11.17 BE10.1 Y37E11AL.5 F56D6.13 Y55F3AM.21
cysl-4 gpa-18 pqn-11 snr-1 dnj-25 F54F7.2 F12E12.3 numr-1 ttc-17 abu-10 golg-2 Y54G2A.16 ger-1 cct-4 T26C12.2 C53H9.2 C06A5.2 R05H10.7 F15G9.5 psr-1 hsd-1 R107.2 srbc-14 snr-3 F33D4.6
pgap-3 C17E4.1 clpr-3 dpm-3 scrm-7 Y70C5B.1 arrd-4 tfbm-1 fil-1 gip-2 sdz-15 dnj-19 F44F4.3 F56H6.13 tsp-1 W03G11.4 F44E5.15 R08D7.7 ugt-45 Y51H4A.8 chil-10 ubxn-5 pas-4 uba-5 F48F7.5
T10G3.8 aipr-1 Y38C1AB.3 srw-58 D1079.1 arv-1 mrpl-34 fbxa-54 W06D11.2 nlp-28 sox-3 F15D4.4 R107.9 sys-1 K08H2.2 C04G6.13 T03F1.12 T10B5.4 F59F5.5 T23F6.3 dop-2 Y105C5B.3 ndx-7 capg-1 F25B3.2
sars-1 sdha-2 F59E12.3 rad-54.B F14F8.9 C32D5.11 B0284.3 K09C8.2 21ur-15319 fbxb-119 Y17G9B.2 R05G9R.1 T07D3.9 srbc-79 cyb-2.1 dct-5 fem-3 C44C10.12 C16D2.1 K06A5.3 F55G7.4 K01A11.1 D2096.12 hap-1 T28A11.2
M01F1.9 str-188 ZK180.5 Y55B1BL.1 mnr-1 hyl-2 ekl-1 F21D9.2 dnj-5 nlp-27 rom-1 act-2 T05B4.12 F44E2.10 coa-3 abt-1 C13C4.7 atat-2 hsb-1 rnt-1 R07E5.11 F56H6.4 H25P06.5 ari-2 ZC239.22
srt-19 T16G12.9 nte-1 cup-5 Y41E3.18 swm-1 skr-2 srbc-13 K10B4.3 clc-25 C25H3.15 srg-26 pup-3 gmeb-1 nssp-16 M01E5.1 fbxb-96 Y45F3A.1 alh-7 Y67D8B.3 C52B9.4 F16H6.3 ceh-91 ZK1290.1 arrd-20
F13B6.1 F09E10.1 tag-4 enu-3.3 Y45F10D.16 egli-1 snt-2 Y40C7B.1 twk-1 F52E4.5 nhr-207 F56H1.3 Y71G12B.28 mrps-24 his-21 ahr-1 mxl-3 bca-2 cert-1 C25F9.5 his-31 vamp-8 Y73F8A.15 cyp-14A3 F28F5.6
ncx-6 T01E8.1 nlt-1 C04C3.9 dim-1 ins-14 tag-343 gldi-9 jac-1 T08D2.8 R07B1.5 bbs-8 spr-5 del-6 D1054.3 ptr-6 ZC404.7 nep-5 Y43F8B.17 Y43F11A.1 ssb-1 C25E10.12 gpap-1 T21C12.4 pfk-1.2
D2023.1 dao-6 npp-2 chts-1 cal-6 T10H9.8 ceh-39 Y41C4A.11 Y38F1A.2 Y54G2A.50 M02B7.7 R193.1 M03E7.1 C56G2.4 ncr-2 Y66D12A.6 grl-14 C17C3.9 cgp-1 nhr-171 pde-12 Y116A8C.37 F59H6.2 ubc-9 nac-2
nol-16 cyn-4 F43C11.2 R07C12.1 vpr-1 his-15 W02D3.12 dbd-8 rpt-6 siah-1 vmo-1 C09D4.1 F22E12.1 srh-112 C17C3.3 C49C8.1 doxa-1 acs-22 spe-46 R07E3.4 K09C4.7 W06A7.2 Y48B6A.13 C28D4.4 BAH-4
ykt-6 moc-5 pqn-26 txdc-15 hint-1 dhc-1 R144.3 C32E8.12 kpc-1 C26F1.1 ZC190.6 B0507.2 znf-706 K05F6.4 M01H9.2 C18D4.4 npp-27 K01F9.2 W04B5.5 mfsd-10 pqn-70 utp-20 ears-2 Y116A8C.33 pud-2.1
str-66 osm-6 gtnt-12 F19B2.5 math-46 F14D7.14 B0238.13 dod-18 T20F5.6 Y71F9AL.12 npr-18 R02D5.1 fut-5 F54C8.1 C03G6.17 mtpn-1 sel-2 ttll-11 riok-1 F59B10.2 W01C8.5 T04F8.2 cit-1.2 glb-13 C15B12.9
nep-18 W04D12.1 mpz-1 C06E2.1 pals-30 ani-2 F40G9.7 arx-7 flp-2 D1005.2 his-16 F56B6.6 ant-1.1 pax-1 B0507.9 fbxc-19 F48C1.11 msrp-1 col-176 C06B8.7 Y51A2D.13 unc-63 syf-1 C10H11.7 ssu-2
Y50C1A.2 fos-1 scl-6 C02F5.5 irld-25 ttr-1 Y43F8C.3 agr-1 pqn-88 sup-26 srv-4 srw-62 B0222.11 gon-2 B0513.6 T27A10.6 rps-18 lfi-1 dph-1 mcm-5 fbxb-97 phat-8 Y62E10A.20 T05C12.1 nhr-164
F28B3.1 meg-3 F53C3.4 F48G7.5 pept-1 eat-4 exl-1 R11E3.1 C03B1.5 21ur-15455 M02B1.4 T02G6.5 str-123 F57C2.4 C49G7.12 M60.7 tebp-2 T12A7.7 F58D5.7 Y73F8A.35 C34C12.9 Y51H4A.937 pycr-4 srv-8 bub-1
tag-115 nhr-186 W09C5.1 cul-5 rnp-4 21ur-9334 pals-40 K10G4.15 sar-1 cec-8 coel-1 K09E3.7 T06D4.6 F14F8.14 ttr-28 T05E12.9 let-805 cepr-104.3 clec-36 rfgp-2 srxa-11 W03C9.8 pkc-2 scav-3 lsm-5
F44D12.6 arrd-21 Y102A5C.36 C18D4.8 pfn-2 nlp-82 Y62F5A.10 str-243 C43C3.4 npax-4 F15G9.2 amn-1 T10E9.4 Y47H9C.12 phb-2 Y43F8B.23 grl-10 pelo-1 Y40H7A.9 C08D8.1 F15D3.5 cln-3.3 C50F4.9 jmjd-4 clec-71
C56G3.2 rbx-1 ZK666.15 rbmx-2 ugt-4 cyp-31A3 F11C7.7 sgn-1 C53B7.2 Y41E3.8 C03G6.6 fbxc-39 ech-6 Y17G7B.23 arrd-17 F58H10.1 ZK721.4 C16A11.3 F42F12.11 his-35 dct-10 F14D7.1 brp-1 drh-3 nhr-254
T08A9.13 nhr-133 his-13 C27D8.2 Y39B6A.7 T06C10.3 W04G5.16 let-99 C46C2.7 cysl-2 H14N18.2 F09E5.11 F22F1.2 suf-1 B0280.2 F39H12.3 Y38F1A.1 rif-1.2 srh-193 nhr-277 daf-25 cnc-4 nuo-3 kin-6 lin-3
dsbn-1 F36H2.6 C09G5.7 C25H3.16 ddx-52 K12G11.6 K09H9.1 F26C11.4 spc-2 F29F11.20 ilys-6 die-1 F33D11.1 F40F8.12 mcp-1 glrx-5 ZK697.8 ztf-13 wwp-1 snb-6 ztf-9 C55A1.4 oac-48 C17B7.4 srx-76
C15C8.8 T22F3.7 srh-88 arx-1 fbxa-25 C38H2.2 twk-32 math-44 tag-124 kin-29 F22E5.12 toe-1 dmsr-4 T10C6.15 fipr-22 pyp-1 sre-55 acs-12 nyn-3 pgp-11 clec-41 Y18D10A.21 K06C4.7 F48F5.6 madf-9
his-52 K02F2.5 fshr-1 eat-16 oct-2 nspb-1 K10H10.5 sri-40 snf-3 Y37H2A.13 ugt-7 Y71G12B.23 lip-1 ttr-17 daf-16 K09D9.9 R08D7.4 F20D6.1 C14C11.4 frpr-4 yop-1 T19C3.5 Y102A5C.2 pad-1 sri-39
unc-62 F55C9.6 Y73B6BL.37 C09D4.3 F25E5.5 php-3 ZK39.10 K08H2.3 H12D21.9 sra-26 edc-4 F40F8.5 F48A11.4 F44E5.5 nlp-48 Y32F6B.1 rfc-3 C06C6.8 mfsd-8.2 Y51H4A.22 btb-19 ZC434.9 lgc-54 T28F4.4 rps-5
bcl-11 ard-1 C28A5.6 hlh-8 eef-1A.2 B0001.7 mltn-11 cdh-8 fip-2 bgnt-1.7 pud-2.2 degl-1 otpl-7 ser-1 mec-10 spe-27 T05A1.5 degt-1 nhr-156 sld-5 str-64 nfm-1 F58B3.4 F10E7.6 fbxl-4
Y6E2A.1 sru-38 Y47H9C.15 math-37 acr-10 str-101 srx-31 txt-6 ech-3 C36E8.6 C01G12.7 K01D12.7 M04G7.1 C18E3.1 ptc-1 clec-109 cox-6A ulp-3 srj-20 cth-1 F46B3.9 ZC155.4 glrx-3 E02H4.6 mat-3
C26E1.1 rps-10 tpxl-1 C49C3.20 F20B6.4 ife-4 F17C8.6 pqn-79 fbxa-179 T22C1.8 F08G2.4 nhr-42 unc-82 R160.10 twk-3 bgnt-1.6 Y20C6A.4 ssq-4 srw-32 Y43C5B.2 R02D3.8 F53C3.6 clc-7 Y45F3A.9 K09H11.11
ZK1307.3 M04B2.7 ptr-11 F19G12.9 E02D9.1 F09C6.12 eri-5 ins-6 fbxb-70 lido-11 mel-46 rpl-24 gpi-1 grsp-3 cpna-5 lips-7 str-193 M70.3 Y75B12B.1 C39F7.5 F15G9.6 T06A10.106 ztf-30 F09C12.2 pqn-78
nola-3 K08F8.7 lir-1 gna-1 ptp-1 C10E2.2 oac-56 T28C6.5 oac-23 Y38C1AA.1 ttm-2 tsr-2 ampd-1 scd-1 srab-17 fbxa-181 irld-56 T25E4.2 lab-1 magi-1 R09E10.1 F28B3.10 F28H6.8 nmy-1 srlf-31
Y113G7C.1 ZK909.7 fbxa-16 R05G9.1 twk-4 Y73F8A.20 pals-2 nspg-7.2 parn-1 F26B1.1 gei-18 cutl-27 oac-16 nol-6 K11H12.3 mth-1 utp-14 Y116F11B.8 Y57A10A.2 C39B10.1 C04E6.7 sri-45 C02F5.12 srx-38 scl-13
Y61B8A.6 rgs-8.2 srw-54 srd-44 hsp-16.48 T01C4.8 rars-2 srv-22 ced-4 T16G1.18 sel-1 C37A5.3 daao-1 K08D12.8 C18A3.7 ZK909.3 sup-35 irld-53 smrd-1 C16C8.11 fipr-13 mdt-10 srx-115 F55D12.1 scl-23
dapk-1 C27C7.5 ZK829.7 Y97E10AR.8 Y53F4B.20 H10E21.5 frpr-7 C50B6.9 vps-34 smo-1 F09C6.11 Y55F3BR.7 C55B7.3 oac-5 C52E2.2 irld-52 Y9C2UA.2 hlh-25 K08D12.3 npr-22 zipt-2.1 T09F3.2 F20A1.6 K08E4.7 Y72A10A.1
F48E3.9 C02B10.4 ZC204.12 srw-94 nphp-1 acp-1 cyc-2.2 ahsa-1 gskl-1 twk-33 serr-1 T02E9.6 C04G2.10 Y57G11C.14 srw-48 Y22D7AL.15 T21B6.3 cutl-13 cutl-3 K10H10.13 clic-1 spr-2 F22G12.8 nep-19 ceh-45
Y54F10BM.12 acc-2 snt-7 pfd-4 Y82E9BR.20 F56A4.10 T13C2.2 hasp-2 ZK938.3 spig-15 kel-10 let-756 H04M03.11 ZK945.6 D1086.11 F45E1.5 mcu-1 bath-39 sdz-28 fbxa-155 him-4 prx-13 F52F12.9 Y19D10A.11 C28G1.6
ubxn-2 gldi-11 ugt-5 jud-4 srb-7 bus-22 F47B3.1 F19C6.4 rcd-1 T20D3.11 B0238.9 piit-1 K01A12.3 fbxc-48 F11C1.4 R148.3 sto-3 eelo-1 Y95B8A.6 clec-132 srh-55 F44B9.8 grl-11 Y53C12B.1 apr-1
srt-8 ttll-12 F44E7.5 isw-1 ins-38 col-99 F53A3.1 F25H9.7 mter-4 M04C9.3 clec-164 sol-2 C04C3.4 spp-4 sre-23 cbs-2 Y46D2A.1 spp-8 ZK666.8 R13A5.15 C46G7.2 gpa-14 ilkp-1 F27B3.8 scav-1
cbpl-1 F23F12.12 D1054.1 dmsr-14 C34B4.4 H01M10.1 F34D10.8 idpp-14 ssl-1 C48B4.10 F58A3.3 M195.2 C15H11.1 nssp-49 Y81G3A.2 dct-19 vit-1 usip-1 znf-593 tba-2 clec-191 pals-17 F32H2.8 sre-32 zipt-2.4
Y11D7A.3 Y92H12BL.5 F53C11.5 pxmp-4 fcmt-1 F53E10.3 srd-5 str-55 syx-17 T25D3.4 mks-2 F36F2.7 F48G7.12 mrps-21 T09B4.5 T05E12.8 irg-4 W02F12.2 tsen-34 C29F9.12 fbxb-40 hgo-1 mpz-5 hal-2 nsun-1
tbx-11 egl-23 rdl-1 clec-226 tsct-2 F37B4.14 plk-1 F56A4.5 nbet-1 his-11 srz-48 Y51H7BR.8 B0507.1 srj-54 let-2 nsph-3.2 pqn-35 fbxa-206 Y70C5A.2 srh-228 C34C6.10 Y81B9A.2 F40G12.10 F58D5.9 F58F6.6
him-8 ugt-47 W06F12.3 sucl-2 mtcl-1 spig-12 mrpl-40 F31F4.11 Y32B12B.1 attf-4 T17A3.12 mpst-2 C33F10.12 srz-67 div-1 str-253 F37H8.2 srd-30 toc-1 F55G1.7 C17F4.11 F17A2.4 pqn-16 endu-2 nhr-147
asg-2 F21D5.7 lipl-2 set-29 F44A6.3 T26C12.3 H35N09.2 fbxa-91 sre-29 srh-169 nssp-7 snx-1 F36G9.7 lgc-27 mth-2 K04F10.1 ndnf-1 hsp-17 erl-1 F43C11.1 npr-9 F29D10.1 F23H11.2 ZC373.3 F20B6.1
scl-8 F49H6.12 srg-17 H25P19.1 ubc-6 F56D6.11 C16B8.4 pgam-5 K12H6.10 Y39F10C.1 F57G12.1 let-858 C55C3.2 F49E10.2 F28H6.6 Y62H9A.8 nas-32 sri-29 W01H2.2 col-124 ZK675.4 fbxb-26 eri-9 F21D5.3 spp-11
